IL2L
Caenorhabditis elegans, Alliance of Genome Resources curated wild-type expression

Inner labial neuron

Identifier: WBbt:0004541
Parent terms: is a IL2 neuron; is a head neuron; part of IL sensillum left; part of anterior ganglion (post)

Genes expressed here (73):
- enpp-1 (Ectonucleotide pyrophosphatase/phosphodiesterase C27A7.1;NUC domain-containing protein): (Nematoda Life Stage, in situ reporter) PMID:35334227
- unc-39 (Homeobox protein unc-39): (Nematoda Life Stage, in situ reporter) PMID:33378642; (L4 larva Ce, in situ reporter) PMID:32814896
- gcy-19 (Guanylate cyclase): (Nematoda Life Stage, in situ reporter) PMID:16547101
- unc-103 (Cyclic nucleotide-binding domain-containing protein;Potassium voltage-gated channel unc-103): (Nematoda Life Stage, in situ reporter) PMID:16399684
- top-1 (DNA topoisomerase 1): (Nematoda Life Stage, in situ reporter) PMID:22452997
- sru-12 (Serpentine Receptor, class U): (Nematoda Life Stage, in situ reporter) PMID:29293491
- inx-18 (Innexin): (Nematoda Life Stage, in situ reporter) PMID:19621339
- srg-5 (Serpentine receptor class gamma-5): (Nematoda Life Stage, in situ reporter) PMID:29293491
- daf-25 (Dauer abnormal formation protein 25): (Nematoda Life Stage, in situ reporter) PMID:21124868
- lin-41 (Protein lin-41): (Nematoda Life Stage, expression assay) PMID:35622497
- egl-2 (Potassium voltage-gated channel protein eag): (Nematoda Life Stage, in situ reporter) PMID:10559392
- cho-1 (High-affinity choline transporter 1): (Nematoda Life Stage, in situ reporter) PMID:24353061; (Nematoda Life Stage, in situ reporter) PMID:26705699
- srr-7 (Gustatory receptor): (Nematoda Life Stage, in situ reporter) PMID:29293491
- madd-4 (Protein madd-4): (Nematoda Life Stage, in situ reporter) PMID:22014523
- rab-28 (Ras-related protein Rab-28): (Nematoda Life Stage, in situ reporter) PMID:32101165
- sox-2 (HMG box domain-containing protein;Transcription factor sox-2): (Nematoda Life Stage, RNA in situ) PMID:26153233; (Nematoda Life Stage, in situ reporter) PMID:26341465
- dop-3 (Dopamine receptor 3): (Nematoda Life Stage, in situ reporter) PMID:33378642
- dma-1 (LRRCT domain-containing protein): (dauer larva Ce, in situ reporter) PMID:32997655
- npr-10 (G-protein coupled receptors family 1 profile domain-containing protein): (Nematoda Life Stage, in situ reporter) PMID:34465863
- ace-4 (Carboxylic ester hydrolase): (Nematoda Life Stage, in situ reporter) PMID:26705699
- ceh-21 (Homeobox protein ceh-21): (L4 larva Ce, in situ reporter) PMID:32814896
- ceh-41 (Homeobox domain-containing protein): (L4 larva Ce, in situ reporter) PMID:32814896
- dop-6 (G-protein coupled receptors family 1 profile domain-containing protein): (Nematoda Life Stage, in situ reporter) PMID:33378642; (Nematoda Life Stage, in situ reporter) PMID:27984591
- daf-37 (G-protein coupled receptor daf-37): (Nematoda Life Stage, in situ reporter) PMID:22665789
- kpc-1 (Furin-like protease kpc-1): (Nematoda Life Stage, in situ reporter) PMID:23932402
- osm-6 (Intraflagellar transport protein 52 C-terminal domain-containing protein): (Nematoda Life Stage, in situ reporter) PMID:9475731
- ceh-58 (Homeobox domain-containing protein): (L4 larva Ce, expression assay) PMID:32814896
- che-2 (WD_REPEATS_REGION domain-containing protein): (Nematoda Life Stage, in situ reporter) PMID:10518500
- ceh-38 (Homeobox protein ceh-38;One cut domain family member): (L4 larva Ce, in situ reporter) PMID:32814896
- dyf-3 (Clusterin-associated protein 1 homolog): (Nematoda Life Stage, in situ reporter) PMID:15713455
- ceh-100 (Homeobox domain-containing protein): (L4 larva Ce, expression assay) PMID:32814896
- ceh-82 (Homeobox domain-containing protein): (L4 larva Ce, in situ reporter) PMID:32814896
- mapk-15 (Mitogen-activated protein kinase 15): (Nematoda Life Stage, in situ reporter) PMID:28745435
- osm-9 (Ion transport domain-containing protein): (Nematoda Life Stage, in situ reporter) PMID:9334401
- unc-5 (Netrin receptor unc-5): (Nematoda Life Stage, in situ reporter) PMID:10631179
- ceh-48 (One cut domain family member): (L4 larva Ce, in situ reporter) PMID:32814896
- lgc-38 (Gamma-aminobutyric acid receptor subunit beta): (Nematoda Life Stage, in situ reporter) PMID:27740909
- npr-5 (G-protein coupled receptors family 1 profile domain-containing protein): (Nematoda Life Stage, in situ reporter) PMID:19356718
- des-2 (Acetylcholine receptor DES-2-like protein;Acetylcholine receptor subunit alpha-type des-2): (Nematoda Life Stage, in situ reporter) PMID:9860996
- lys-1 (Lysozyme-like protein 1): (Nematoda Life Stage, in situ reporter) PMID:12176330
- klp-6 (Kinesin-like protein): (Nematoda Life Stage, in situ reporter) PMID:33378642; (Nematoda Life Stage, in situ reporter) PMID:15753033
- ccpp-1 (Cytosolic carboxypeptidase 1): (Nematoda Life Stage, in situ reporter) PMID:21982591
- ceh-74 (Homeobox domain-containing protein): (L4 larva Ce, in situ reporter) PMID:32814896
- osm-3 (Osmotic avoidance abnormal protein 3): (Nematoda Life Stage, in situ reporter) PMID:7714894
- ace-3 (Carboxylic ester hydrolase): (Nematoda Life Stage, in situ reporter) PMID:26705699
- unc-9 (Innexin;Innexin unc-9): (Nematoda Life Stage, in situ reporter) PMID:19621339
- ceh-30 (Homeobox protein ceh-30): (L4 larva Ce, in situ reporter) PMID:32814896
- npr-1 (Neuropeptide receptor npr-1): (Nematoda Life Stage, in situ reporter) PMID:12410311
- nas-13 (Zinc metalloproteinase nas-13): (Nematoda Life Stage, in situ reporter) PMID:20109220
- lgc-53 (Neur_chan_memb domain-containing protein): (Nematoda Life Stage, in situ reporter) PMID:27984591
- ceh-44 (Homeobox protein cut-like ceh-44): (L4 larva Ce, expression assay) PMID:32814896
- lag-2 (Protein lag-2): (Nematoda Life Stage, in situ reporter) PMID:18599512
- daf-1 (Cell surface receptor daf-1): (Nematoda Life Stage, in situ reporter) PMID:10887089
- ttll-11 (Tubulin polyglutamylase ttll-11): (Nematoda Life Stage, in situ reporter) PMID:29129530
- ceh-88 (Homeobox domain-containing protein): (L4 larva Ce, in situ reporter) PMID:32814896
- exc-7 (RRM domain-containing protein): (newly molted young adult hermaphrodite Ce, expression assay) PMID:32550450
- ceh-39 (Homeobox protein ceh-39): (L4 larva Ce, in situ reporter) PMID:32814896
- tba-6 (Tubulin alpha chain): (Nematoda Life Stage, in situ reporter) PMID:20421600
- unc-17 (Vesicular acetylcholine transporter unc-17): (Nematoda Life Stage, in situ reporter) PMID:26705699; (Nematoda Life Stage, in situ reporter) PMID:24353061; 1 more
- clhm-1 (Calcium homeostasis modulator protein): (Nematoda Life Stage, in situ reporter) PMID:23884934
- cil-7 (CILiary localization): (Nematoda Life Stage, in situ reporter) PMID:26041936
- daf-19 (RFX-like transcription factor daf-19): (Nematoda Life Stage, in situ reporter) PMID:20923979
- tcl-2 (T-cell defective protein 2): (Nematoda Life Stage, in situ reporter) PMID:12679102
- srab-12 (Serpentine Receptor, class AB (class A-like)): (Nematoda Life Stage, in situ reporter) PMID:15618405
- ncr-1 (NPC intracellular cholesterol transporter 1 homolog 1): (Nematoda Life Stage, in situ reporter) PMID:15509773
- srh-71 (Serpentine Receptor, class H): (Nematoda Life Stage, in situ reporter) PMID:29293491
- nphp-2 (ANK_REP_REGION domain-containing protein): (Nematoda Life Stage, in situ reporter) PMID:22393243
- odr-2 (Homolog of Odr-2 (Two);Protein quiver;Protein sleepless): (Nematoda Life Stage, in situ reporter) PMID:11139503
- cfi-1 (AT-rich interactive domain-containing protein cfi-1): (Nematoda Life Stage, immunohistochemistry) PMID:11959845
- pnc-1 (nicotinamidase): (Nematoda Life Stage, in situ reporter) PMID:24753121
- unc-86 (Transcription factor unc-86): (Nematoda Life Stage, immunohistochemistry) PMID:2257628; (L4 larva Ce, expression assay) PMID:32814896; 1 more
- daf-38 (G-protein coupled receptor daf-38): (Nematoda Life Stage, in situ reporter) PMID:22665789
- cha-1 (Choline O-acetyltransferase): (Nematoda Life Stage, in situ reporter) PMID:24353061
